Organism: Nakaseomyces glabratus CBS 138
Source: Gene Ontology annotations
Aspect: biological process
Evidence codes: IEA electronic annotation

Genes annotated directly (1):
- CAGL0F05885g: acts upstream of or within, IEA

GO term: membrane bending
A membrane organization process resulting in the bending of a membrane.
Identifier: GO:0097753
Parent terms: is a membrane organization
